Organism: Homo sapiens
Source: Rat Genome Database Pathway Ontology annotations
Evidence codes: TAS traceable author statement

Genes annotated directly (24):
- PARP8 (poly(ADP-ribose) polymerase family member 8): TAS PMID:26091342
- PARG (poly(ADP-ribose) glycohydrolase): TAS PMID:26091342
- TNKS (tankyrase): TAS PMID:26091342
- TIPARP (TCDD inducible poly(ADP-ribose) polymerase): TAS PMID:26091342
- MACROD1 (mono-ADP ribosylhydrolase 1): TAS PMID:26091342
- PARP15 (poly(ADP-ribose) polymerase family member 15): TAS PMID:26091342
- PARP9 (poly(ADP-ribose) polymerase family member 9): TAS PMID:26091342
- PARP3 (poly(ADP-ribose) polymerase family member 3): TAS PMID:26091342
- RNF146 (ring finger protein 146): TAS PMID:26091342
- TNKS2 (tankyrase 2): TAS PMID:26091342
- PARP1 (poly(ADP-ribose) polymerase 1): TAS PMID:26091342
- PARP14 (poly(ADP-ribose) polymerase family member 14): TAS PMID:26091342
- PARP4 (poly(ADP-ribose) polymerase family member 4): TAS PMID:26091342
- PARP6 (poly(ADP-ribose) polymerase family member 6): TAS PMID:26091342
- APLF (aprataxin and PNKP like factor): TAS PMID:26091342
- OARD1 (O-acyl-ADP-ribose deacylase 1): TAS PMID:26091342
- PARP2 (poly(ADP-ribose) polymerase 2): TAS PMID:26091342
- ZC3HAV1 (zinc finger CCCH-type containing, antiviral 1): TAS PMID:26091342
- MACROD2 (mono-ADP ribosylhydrolase 2): TAS PMID:26091342
- PARP16 (poly(ADP-ribose) polymerase family member 16): TAS PMID:26091342
- PARP10 (poly(ADP-ribose) polymerase family member 10): TAS PMID:26091342
- PARP11 (poly(ADP-ribose) polymerase family member 11): TAS PMID:26091342
- CHFR (checkpoint with forkhead and ring finger domains): TAS PMID:26091342
- PARP12 (poly(ADP-ribose) polymerase family member 12): TAS PMID:26091342

Pathway: ADP-ribosylation pathway, mono and poly-ribosylation
Mono- and poly-ADP-ribosylation of proteins is carried out by members of the PARP family. Proteins with particular domains or modules are involved in the recognition of modified proteins while others reverse the modification. Protein ADP-ribosylation plays important roles in DNA damage repair, cell-cycle, transcription and cell death pathways.
Identifier: PW:0002582
Parent terms: is a nicotinamide adenine nucleotide utilization pathway
